episodic ataxia
Homo sapiens, Harmonizome dataset DISEASES Text-mining Gene-Disease Association Evidence Scores

A neuromuscular disease characterized by sporadic bouts of ataxia with or without continuous muscle movement. (Human Disease Ontology, DOID_963)

Set type: disease
Association: gene-disease associations from automated text-mining of biomedical literature
Measurement: association by text-mining

Genes (63):
CACNA1A KCNA1 CACNB4 KCNAB1 PRRT2 SLC1A3 PNKD KCNA2 KCNA6 SYT14 KCNA10 ATP1A2 KCNQ3 KCNA4 UBR4 KCNQ2 ANO10 PTPRR SCN3A KCNA5 SYT2 SCN8A ATXN3 DARS2 CAMP
DARS1 GBA2 NMT1 POU4F3 SCN1A KCNAB2 CACNB2 CHRNB2 SCN4A PDHA1 TWNK TNNT1 GABRG2 RAB3A SCN1B CACNA1F COCH PRKCSH CACNA1G SLC2A1 SCAI TRPC3 AMPD1 CSN3 CACNA1S
CDR2 ELAVL3 PDYN KCNJ2 CDR1 KCNJ1 MYO7A NFIX CD177 GCH1 TCF3 STX1A CYREN
